Gene set: phosphatidylinositol binding (GO:0035091)
Species: Caenorhabditis elegans
Database: WormEnrichr library GO Molecular Function 2018
Set type: genes annotated to a Gene Ontology molecular function

Genes (25):
- unc-11 (Phosphatidylinositol-binding clathrin assembly protein unc-11)
- Y54F10AR.1 (Phosphatidylinositol transfer protein N-terminal domain-containing protein)
- rme-4 (UDENN domain-containing protein)
- tag-138 (ENTH domain-containing protein)
- snx-27 (Sorting nexin-27)
- nex-3 (Annexin)
- lst-4 (PX domain-containing protein;Sorting nexin lst-4)
- par-3 (PDZ domain-containing protein;Partitioning defective protein 3)
- pitp-1 (DDHD domain-containing protein)
- snx-1 (PX domain-containing protein)
- tub-1 (Tubby protein homolog 1)
- snx-17 (PX domain-containing protein;Sorting nexin-17 homolog)
- nex-1 (Annexin)
- esyt-2 (C2 domain-containing protein)
- ZK632.12 (uncharacterized protein)
- nex-2 (Annexin)
- hipr-1 (Huntington interacting protein related 1)
- tag-77 (FYVE, RhoGEF and PH domain-containing protein tag-77)
- F22G12.4 (ANK_REP_REGION domain-containing protein;FYVE-type domain-containing protein)
- ifta-1 (Anaphase-promoting complex subunit 4-like WD40 domain-containing protein)
- Y18D10A.22 (pseudo)
- unc-132 (NadR/Ttd14 AAA domain-containing protein)
- itr-1 (Inositol 1,4,5-trisphosphate receptor itr-1)
- Y71G12B.17 (Phosphatidylinositol transfer protein N-terminal domain-containing protein)
- tub-2 (Tubby C-terminal domain-containing protein)
